# LINC00602

Organism: Homo sapiens
Source: Enrichr library lncHUB lncRNA Co-Expression
Set type: genes whose expression correlates most with the named gene across public RNA-seq samples
Resource: https://amp.pharm.mssm.edu/lnchub/

Genes (100):
LURAP1, CEP295NL, FMN1, IRF4, MYO5A, STX7, PRMT9, ZNF749, CABLES1, MLANA, ZNF331, ALX1, ABCD1, HEXA, RGS20, GYPC, PHACTR1, PPT2-EGFL8, MYEF2, OR7A5, NR4A3, RENBP, CLCN7, PLOD3, RAB38,
FARP2, ABCB5, STXBP1, CA14, ATP10A, GAPDHS, EXTL1, SLC6A17, TBC1D16, ITPKB, SLC6A15, VAT1, ACCSL, SNX8, SNCA, OCA2, WHRN, TFAP2A, ST3GAL6, ARHGEF11, FBXO7, PRKD3, ETV5, QPCT, ST3GAL4,
PSEN2, BIN3, CDK2, ATP6V1B2, SOX10, SLC45A2, TSPAN10, HPS4, SLC24A5, SLC7A5, TBC1D7, LZTS1, CAPN3, PMEL, NSG1, L1CAM, ATP1A1, MFSD12, AMMECR1L, CREM, AVPI1, CHCHD6, ANXA5, WIPI1, MGAT5B,
KCNAB2, MMP17, TRPM1, ZDBF2, PARVB, TYR, GPR137B, CYTH3, OSTM1, PPT2, PAX3, TRPV2, SYDE1, MC1R, VPS18, MITF, TEKTIP1, C10orf90, LRRN4CL, GPR143, PLXNC1, HPS5, GLMP, VPS33B, AGPAT1
